Gene set: Cerebellar nuclei
Species: Mus musculus (genes given as human orthologs)
Database: Harmonizome dataset Allen Brain Atlas Adult Mouse Brain Tissue Gene Expression Profiles
Set type: tissue
Association: gene-tissue associations by differential expression of gene across tissues
Measurement: gene expression by in situ hybridization

High expression (531):
N4BP3, PCDHGB2, PKLR, SMC1A, AGTR2, BPHL, TAF7L, BRME1, ESRRB, HAS1, UACA, ESRRG, EIF4E2, RAD21, IL7R, VGLL1, TMEM184C, SPRY4, NUP37, GPR39, RAD23A, YIF1A, CLCA4, SLC10A1, F5,
TTC39B, LOC100132146, OR7A17, LRRC26, COG7, CNTFR, IGF2R, CCR7, RCBTB1, MARK1, MRPL34, ST8SIA1, DOCK9, ASXL1, RHOT1, LRFN4, GTPBP8, SPOP, STK24, TUFM, NDUFA3, MOCOS, PBX1, PTPRA, HEATR5B,
OGDHL, B9D1, CEP295, FGF18, MON1A, VEGFD, LCP2, ACYP2, TIMM8A, HCFC1R1, SLC30A5, S100A9, ATF1, PTPN20, PDE6H, CDK8, CLIC3, LAMTOR3, DHRS13, FAM91A1, SMAD7, ARHGEF39, MIGA1, TSNAXIP1, TDRP,
TATDN3, BOLA3, S100A1, LRRC1, TPCN1, PILRB, SIAE, CFAP263, SLC16A1, ADGRA3, SGMS2, RFT1, PC, RABEP1, MSANTD4, RIIAD1, TAF1C, COMMD2, CHCHD7, ABCG1, RNF112, PLEKHO1, PDHX, FOXF1, WDR59,
DBI, NUP214, KAZALD1, CNOT2, ATP1A4, OLFM4, EMB, NPRL3, ARFIP1, HADHB, GLI2, ELOVL5, DGLUCY, SLC36A1, SLC4A5, DOK1, WDR36, RHOQ, ANKRD22, ELOVL7, HECTD1, SERPINA9, METTL16, MAP7, TXN,
ANKS1A, PJVK, MRM1, PTRH1, NKAPL, BNIP5, PLEKHM2, PABPC1L, CHST2, ZNF585A, ACADSB, PNPLA3, EFS, ERBIN, ALDH2, LTBP3, DNAAF19, ETFB, KCNJ10, ITGB2, KIFC3, HAS3, INO80C, UFM1, LVRN,
PIDD1, SAXO6, LARGE2, FNBP1, COG6, MAX, SPATC1, MECR, PLEKHS1, CIMIP4, GANC, MPP7, RFTN2, MPP3, OR1M1, SELENOP, C8orf82, CBLN1, ACOX2, VWCE, PRDX5, TRIM14, ZCCHC2, MFRP, FBXO24,
PLAT, RNF34, CABP7, DIDO1, EPHA2, KNDC1, RDH5, CRB2, TMEM230, ABCB10, ZSCAN10, ZNF787, CORO2B, RUVBL1, FITM2, MAP7D1, GRSF1, GOLIM4, GIT2, KCNC1, UBTD1, APPL2, GSKIP, NXPH4, C6orf47,
TIMM44, FMC1, CERK, PCK1, ATN1, CEP295NL, STEAP2, ENPP2, PABIR1, SLC2A1, ST3GAL6, SIRT2, FHAD1, TMEM94, NDUFA1, TMEM151B, PVALB, EFCAB14, DYDC1, SLC29A4, TMEM202, DELE1, NR0B2, TXLNA, CHN2,
C5orf47, FAM78A, LRIG2, PDIA4, ASTN2, ST3GAL2, NCAPD2, SALL2, INHBB, KCNG4, WARS1, ING3, ARRB1, CA2, THAP12, NDUFB6, H1-0, DIP2A, PHACTR3, PLTP, BPIFB2, RRN3, TBC1D9, DPF3, CDK12,
NOL8, EPN3, PLCH2, PYCR1, RAB21, QRSL1, SELENOI, NDUFB2, ACOT2, CCDC38, ADAMTS4, ODF2, KLHL38, COL8A2, TMEM256, MTCH2, PLA2G7, TTLL5, NUP153, DIPK1B, TMEM72, ZFP62, OOSP2, IFT20, LRRC3C,
CC2D1B, C5orf15, SPRR3, VPS9D1, OGG1, PCSK6, CADM3, RPS6KA1, ETFA, MOB1B, MMP24, NREP, ARHGEF19, ABLIM1, KLF3, SNRK, CCR1, DUSP5, CNOT11, PRR15, HIRA, MTCL1, SLC6A17, BRS3, PRDM16,
PCGF2, MPC2, NOP10, YTHDF3, CHD7, WTAP, VEGFC, DIPK1C, SORBS3, ALS2, TTR, COMMD7, PTGDS, PITPNM1, H4C16, C1QTNF5, RNF19A, OPRD1, RLIM, CCPG1, TRIM45, LYPLA1, DNM3, SH2B1, TRMT2B,
HIGD1B, F9, NEUROD1, C8B, PES1, HMBOX1, ETV1, INPP5E, FUNDC2, FBXL15, C14orf39, RNF146, FAM107B, VEGFA, SIX2, ATP6V1G3, NEXN, SERPINF1, STK36, PCYOX1L, ZNF326, POLR1E, ZFP36L2, F13A1, MGAT3,
STARD9, ACAA2, ATXN7, PELP1, PPP2R5B, CCNI, DDX1, LRP8, ADGRF3, CD9, PMM2, HHEX, SCN8A, CKM, TSEN54, CHGB, SPIRE2, TRMT13, TPRA1, C3orf62, PID1, CYTH3, SAT1, ADCK2, PRKAG1,
SLC24A5, SPATA4, MRPL3, GRIN2C, UBN2, CHERP, CD81, GRM4, F2RL3, MS4A1, COQ10A, LRRC20, CBLN3, BANF1, PHEX, ST8SIA2, KMT2A, CFAP107, TPT1, PIEZO1, SLC25A13, SNRNP200, PCP2, FBXO40, ZNF12,
KCNK6, DNAJC12, APOL2, SMCO2, SLC20A2, FUT9, CEP76, UGT8, CDH15, CLDN14, CDH3, SEMA3B, ACE, CASQ2, SLC4A2, COL18A1, ANKRD34B, NUDT12, MRPS18A, KCNJ11, UQCR10, GBF1, LRRC10B, RBP1, ARHGAP5,
ZNF219, FABP2, EIF2AK2, RCOR2, THNSL1, GP2, ZFTRAF1, RASSF4, TREML2, XPO4, MPC1, PUS7L, ASPH, APH1B, ZUP1, PTCHD4, RPRD1B, GAS6, IRGQ, KCNIP4, CYP4A11, LRIF1, TIMP4, PDE12, KANK4,
MLPH, TMBIM1, NDUFB7, TSPAN12, FCGBP, CHTF18, MYO7A, GDF10, RIMS1, NUAK2, PAN2, NR1I2, ODR4, CEP43, SCRN2, SYNE1, EN2, FNDC5, ANKRD53, EXPH5, MAPKAPK2, SPRY3, RNF19B, SEC14L3, TFIP11,
IL16, BTG1, KYAT3, DRC7, CPEB3, HCCS, APOO, WWOX, CARD9, C1QBP, PROX2, CAPN2, CYTH1, INPP5B, PSPC1, ZNF687, STK17B, TEN1, RRP1B, MYOM2, UBE2R2, GPR65, FCMR, NOPCHAP1, ITPRIPL2,
CA7, PLEKHH1, FKBP7, PRELP, ALPL, RFC2, DACH1, GID8, ZDHHC3, HCN4, CHP2, SUZ12, LRRC59, GNG13, SPATA32, GPX4, KIF2B, APLN, CFD, CROT, CLEC14A, LIN28A, PAXBP1, ZNF175, OSM,
CCDC126, DVL3, ZIK1, THSD7A, TRIM71, CBLL1

Low expression (576):
MYOCD KCNA5 ABCB7 EPCAM FANCL GNG2 TGFB1I1 PGAP1 PDE4B PCDHA7 ALDOB BDNF P2RY12 ITGA11 CD163 ARHGAP4 IL36R RXFP3 KEL LGALS12 TRPC4 NPY1R YY1 HTR1A CNGA4
DSC2 CD19 LIX1 CCDC15 RPS27L CD300LD RASGRP2 SCN3B NME3 PEX12 SINHCAF GABRA4 IGSF1 SENP7 CCN3 PCDHA9 LHFPL2 LSM6 CASD1 S100A10 PRG2 FHL5 BCL11B PLPP2 LRATD1
ATF7 HSF2 FOXA1 C1D LRRC10 NHERF4 PDLIM7 CRNKL1 HNMT DLX6 VKORC1 TGFB1 VSIR LRRC42 NPHP1 LRIT2 SFXN1 CA3 LRTM1 AHRR PRKAR2B NPY PYGM F2RL2 HMBS
MED7 RFC3 CHAC2 SHISA9 TMPRSS7 CDC14B TRPV1 CDH13 BATF3 PTH2R F10 VIP PCDH18 RNF183 NUP58 BRINP3 EIF4ENIF1 WFDC9 LMAN1L CCDC83 CWC15 B3GALNT1 FBXL6 CRH ENTPD1
PCDHA1 PTX3 RAB17 ZNF250 SLC8A1 SEC61B KCNJ2 TLR9 AARSD1 USP21 NCK2 LAT2 PDE1A SSPN DMWD UBE2T S100A6 ASB15 HNF4A EEF1B2 SLC33A2 TNFSF13 CSF3R SNAI3 SLTM
CDC14A SFRP4 PCDHA5 SYNPR ARF3 PCDHA11 NADSYN1 ARHGAP19 FMO1 XRCC3 SLC44A3 STX1A MBD3L1 IL22RA1 TMC1 SERPINA1 GP1BB PCDHA3 GPR85 GHRHR TRHR DTYMK ATOH8 GPER1 DSG4
GRM7 CERS5 AP2A2 PTPRH RFC4 ATP1B4 GSTO2 CHD1L SERPINB13 GALNT14 IRGC KLK5 ARPC1B TUT1 ILKAP PCDHA10 EPN2 DOC2A AADAT SRPX CDC25C MTARC2 LMO1 PARVG CALHM5
MARVELD1 LRFN3 CRYL1 MSLN CBLN2 UTP15 RALBP1 SAG SPIDR TLR2 TMEM40 HNRNPD ARL6 NKAPD1 C1S UTP4 CAPZA3 TMEM9 KISS1 EPB41L4B TTC14 GFRA3 CMTR1 MIOS HPDL
HTR2A KCNT2 SEMA5A PPP1R14C CNN2 DDX39B SLX9 AVPR1A ZDHHC2 SLC35F2 DKK3 DPF1 LYPD6 AURKA LRRC25 PSME1 TNFRSF19 NUCB2 KLK9 CDO1 RBM14 TRA2B ARPC1A SAA2-SAA4 SMC5
NCOA5 CD1D CARTPT USP11 PSMB8 PRND PTRH2 MYO1G ANO2 FRAT1 POLR1G ARHGDIA KCNQ5 MFAP2 ZMYND15 CHRNA2 NECTIN3 PPP1R9A ARF6 PLB1 AQP8 MEGF6 CHAC1 ZMYM3 CD180
SMAD5 ACP7 NYX BPIFB4 SGIP1 GADL1 CMSS1 RAB3B VPS11 OR8H1 DGKB MMP16 RNASE9 PFN4 LCN6 SPAG11B CD3E KCNB1 SNCAIP CCL5 SP4 BPIFB3 SLPI MACIR MAP1S
GABRB3 ARHGAP28 SUPT6H SLC35F5 RNF111 OPRM1 B4GALT3 COL25A1 GPRASP3 TRPM6 CDH4 HPX CSN3 BORCS5 CHRM1 TP53INP1 POLD1 XIRP2 MUC15 GTF3A SBF2 IL1RAPL1 PCGF6 PLEKHM1 ERC2
KCTD4 RXRG RBL1 GPR82 SSH3 KCNK2 PRRC2B DCAF7 NTSR1 LPL CNTNAP3 PPP6C PTPN1 SNX11 MICAL1 FBXO45 LYPD1 CHEK1 STMN1 OPN1LW LRRIQ4 MTIF2 PUS10 HBS1L FBP2
P2RY10 LRRC19 SFXN2 BCL2L14 CBX5 ACMSD NAA16 RPS21 HOXA4 PCDHA4 CPB2 PAOX CENPM TENT2 UGGT2 PQBP1 PAXX FBXO10 CNTN4 FAM53A IL1R2 ERP27 C19orf44 POLR2C MOSPD3
TRIM39 FAM3C GALNS LAMA4 IKZF1 FXYD7 MRNIP BSPRY TMEM79 FBLIM1 CDRT4 FCER2 GABPA CAPN13 PPARA UNC13A PRSS12 ZDBF2 LY6H PRKACB WDR74 CYB561D1 RNF138 CDC42EP2 C18ORF21
SRSF3 CAPS2 CISH SLF2 PLSCR1 SLC26A8 ARPP21 CRTAC1 DMTF1 ASTN1 CEMIP2 RBM6 PTGS1 TSEN34 LZTS3 THBS3 ALG6 CHUK CIAO3 AFF4 N4BP1 MBOAT7 ACP2 CWH43 CYP4F22
KDM4B ENOX1 YIPF5 PLGRKT BTN2A2 HERC1 OBI1 MARCKSL1 ALDH3B1 NUDT16 CCNB3 SETD1A CHMP1A ATP8A1 ANKRD17 GPR17 NOC2L L1CAM PAK3 RNF180 CADM1 PTPRT GPD2 DISP3 MSL3
IGDCC3 ZNF773 RCC1L KNG1 ADAM29 IFT74 CNGB3 LRATD2 SLC35A1 PSAPL1 POT1 CRYBB1 RIPPLY3 SATB1 SMYD5 DAPK1 TM7SF3 HSPA13 GABRB1 RAB9A ASPDH ASIC3 ZFP64 MSR1 P2RX1
LSM12 TACR1 ATP11B NEDD8 ARNT PARD6B ICA1L SLC13A5 SLC50A1 UBE2E3 BTC REST COMMD10 KCNIP2 PMS1 KRAS ZNF334 SNCA SFT2D1 GPS1 NFRKB CYB5A DHX30 RSU1 TSLP
PTPRN PCDHA12 LRRC45 SREBF2 WDR47 GDF5 SMURF1 PSD DDB2 EXOSC2 DUT RASSF1 KCTD16 GRP EVC EIPR1 NAA35 OGFOD1 MEMO1 FZD2 NEGR1 RASAL1 NANS CDH23 CHMP2A
TCTN3 KEAP1 TBC1D14 CNTN5 CD5 ABI2 TSPAN10 ARHGAP27 KAT7 FCF1 KLKB1 VWA5A PDE3B PDE8B ASIC2 GDPD3 WDR4 FGFBP1 FBXL7 FBXO25 SEMA4D VEZF1 FOSL2 EGFL7 ZNRF1
SPCS2 AHCTF1 TMEM248 NOXA1 CEP170 CPA4 KDM5A USP12 GBP5 LRFN5 HSD17B6 POU5F2 AGBL3 CPNE6 MYOZ1 RHBDD2 SNU13 ARNT2 RBBP9 TMEM131L SOX12 GGT1 ARID3B TRIM63 ACTBL2
ARMC8 ANKRD61 GPRC5A PPP1R1A CELSR3 MED11 QPCTL ERCC8 BICDL2 PRPF38A PTPN6 CAPN6 GALNTL6 NFKB2 WNT5A SLC17A8 DCXR FAH INPPL1 XIRP1 CST7 FTSJ3 IL1RN CTDSPL2 BAK1
SLC16A3
